# Axial dystonia

Organism: Homo sapiens
Source: DisGeNET, all sources
Class: Finding

Score 0.1 to 0.3 (6):
COL6A3, GNAL, MAPT, PPP2R2B, CIZ1, COQ2

UMLS: C1836149
